tRNA N1-guanine methylation
Drosophila melanogaster, Gene Ontology annotations

The process whereby a guanine in tRNA is methylated at position N1 of the guanine.

Identifier: GO:0002939
Parent terms: is a tRNA methylation
Aspect: biological process
Evidence codes: IBA biological aspect of ancestor; IMP mutant phenotype

Genes annotated directly (2):
- CG14618 (uncharacterized protein): involved in, IMP PMID:38155219; IBA
- CG32281 (uncharacterized protein): involved in, IBA
